Transcription factor: MTERF2 (mitochondrial transcription termination factor 2)
Species: Homo sapiens
Database: ChEA3 tissue library, urinary
Content: genes co-expressed with the factor in samples of this tissue

Co-expressed genes (300):
ZNF10, ZBED8, KLHDC2, RBMX, COX11, CYB5D2, MORN5, NDUFA5, SLC25A27, TSNAXIP1, RP3-468K18.7, TRO, MRPS28, ZNF540, RP11-1099M24.8, MICU2, AC004066.2, NMNAT1P5, RPL21, IFT57, RP11-49P4.7, REXO1L12P, RPL12P39, IGLVIV-65, AL022578.1,
CCDC198, SAXO1, AC104389.2, PAGE4, ZSCAN26, RFPL4AP1, RP11-481H12.1, AD000671.6, OR52J2P, PROCA1, Z95114.7, RFESD, CTD-2560C21.1, HMGN3, EPM2A, RP11-475E11.9, C19orf48P, BIVM, CTD-2554C21.1, U91328.2, DIRC1, CH17-39B16.2, COX7C, GXYLT1P2, AP000857.2,
FGF6, ZSWIM2, RPS3AP41, SPATS1, CTD-2192J16.24, CDNF, FAM221B, LA16C-306E5.1, RP11-493E3.2, ZMAT1, RP11-109L13.5, DPY19L2, MTND4LP30, RP3-407E4.3, CYLC1, ISCA1, CCAR1, RP4-808O4.2, RCBTB2, EAPP, C11orf71, NUDT12, ABCB5, BORCS7, SETP5,
CTD-2515H24.1, IFT88, MARK2P6, CLCN5, RP11-262M14.2, RP11-76E16.2, CLEC3B, PMS2P2, CUL1P1, SMCO3, USP51, TSPYL4, TRAV13-2, MTND2P16, TMC5, RP11-24M17.5, RP11-66N5.2, BPIFA3, MAGED4, RP11-119H12.5, RP11-342F17.2, PMS2P7, SRSF5, GPRASP1, RP4-575N6.2,
ZNF181, F10, RP11-435I10.5, PPP1R3E, PNISR, C18orf32, DAZAP2, NDFIP1, CTD-2006C1.13, TTC33, GDF9, TMEM220, USP12PX, C12orf57, GOLGA6B, HSPE1P5, CENPCP1, PPP1R26P4, RAC1P1, RP11-257K9.8, DNAI7, TSPAN12, GALT, APBB3, DNALI1,
KCNJ16, RP11-529A4.12, ZDHHC6, SNHG32, CCDC8, COX4I2, DBP, CETN2, MOCS2, NDUFS7, DZIP1, PCMTD2, MYEF2, RP11-701H24.9, UQCRB, MRPL55, BBS1, HSPB3, CLDND2, HOXB1, SLU7, CYB5D1, PMPCB, HES7, LMBRD1,
CXCL12, SLC22A10, C2CD4B, MTFR1L, KBTBD11, CCDC28A, ZDHHC17, PFDN5, RPL23A, ZNF204P, LIN7A, NACAP8, AC005559.3, MFF, KCNJ1, CAPZA3, NDUFA10, BEX4, MPC1, AL358852.1, IP6K2, BBS2, ETFRF1, MAGEH1, VCPKMT,
SARAF, NME5, AC104389.1, ZBED8L, RPL17, CYP39A1, TMEM213, LYRM1, TCEAL8, LYRM9, LHFPL3, RP11-584P21.4, C19orf44, AC022153.1, EPM2AIP1, GINM1, EMCN, ACAA2, MST1L, ECHDC1, SH3BGRL, NPHS2, HIBADH, CYP11B2, TMEM72,
ANAPC16, BDH2, OPALIN, AUH, DYNLT2, LNP1, H3C6, NOP58, RP11-236P24.1, MTMR10, SEMA6D, IFT80, CA10, FZD4, RP5-890O15.3, SULT1C4, RPL22, RRAGD, GPRC5B, RP11-540D14.8, RSAD1, TIGD7, SPX, TMEM230, DCTN6,
STRADB, ARB2A, AIF1L, KIF12, GOLM1, HDHD2, CTDSPL, RP11-210K20.6, PRKD1, SNHG33, NHLRC3, ETV2, CLK4, ATRAID, STX7, TSC22D1, LUC7L3, ZNF84, AC009517.2, ARMCX1, CLIC5, CADPS2, CRY2, ZNF324B, DYNLRB2,
DELE1, RP11-345J4.3, RDH11, CBLN4, ZBED11, PRDX3, SKP1, C22orf15, HOXD12, UQCRC2, NIPSNAP2, RBM14-RBM4, NEBL, COQ10BP2, TMED4, ATP6V1C2, ACSS3, ZNF189, PRCP, UST, FAM171A1, RSRP1, LRRC37A3, GRB14, MT-CYB,
FAXDC2, ITM2B, CLK1, IL11RA, SULT1C2, RP11-229P13.27, SERP2, ARL1, MOAP1, GLOD4, TMEM100, ARNT2, INHBC, C19orf67, CEP95, RERG, SUMO2P17, H2AZ2, RP11-383F6.1, FCF1P5, LETMD1, C5, FAM229B, Z83313.1, BSCL2
